Mitochondrial Pathology
Homo sapiens, Harmonizome dataset DisGeNET Gene-Phenotype Associations

Link: https://www.disgenet.org/browser/0/1/0/C3825201
Set type: phenotype
Association: gene-phenotype associations curated from genetic association studies
Measurement: genetic association by data aggregation from genome-wide association and other genetic association studies

Genes (20):
- PEX12 (peroxisomal biogenesis factor 12)
- AKAP1 (A-kinase anchoring protein 1)
- DES (desmin)
- PEX16 (peroxisomal biogenesis factor 16)
- CCS (copper chaperone for superoxide dismutase)
- LRRK2 (leucine rich repeat kinase 2)
- ITIH4 (inter-alpha-trypsin inhibitor heavy chain 4)
- SOD1 (superoxide dismutase 1)
- FXN (frataxin)
- TGFB2 (transforming growth factor beta 2)
- CHCHD10 (coiled-coil-helix-coiled-coil-helix domain containing 10)
- UTRN (utrophin)
- GFAP (glial fibrillary acidic protein)
- BGLAP (bone gamma-carboxyglutamate protein)
- CEACAM1 (CEA cell adhesion molecule 1)
- SNCA (synuclein alpha)
- AFDN (afadin, adherens junction formation factor)
- SIRT3 (sirtuin 3)
- PLEC (plectin)
- PINK1 (PTEN induced kinase 1)
